EW-22
Homo sapiens, Harmonizome dataset GDSC Cell Line Gene Expression Profiles

Set type: cell line
Association: gene-cell line associations by differential expression of gene across cell lines
Measurement: gene expression by microarray

High expression (210):
GSTM4, SARNP, PPP1R8, ACAD8, NUP205, RC3H2, XPO7, DCTN5, EIF4H, SECISBP2, ASAP1, HOXD10, ACTR3B, ARMC1, ANKRD7, NAE1, E2F5, CCK, SLC6A9, ASIP, UBE2I, UBE2W, CTNNA3, ERCC4, DCHS2,
CLCA1, GET1, MUC3B, RTCA, MDFI, SNRPC, DHX9, GSTM1, RRAGB, PAX7, MN1, PRDM10, POU3F2, USP24, LILRA3, NR0B1, FZD3, TARDBP, PDS5B, RAD54B, TUT4, GINS4, RIDA, TBX1, SPATA6,
POLR3C, GSTM2, HBS1L, PSMD10, KDM4A, HOXD13, GNB1, ZIC3, DHX35, UPF3B, CDK13, HMG20A, EIF3I, LRRC41, KPNA5, RFPL1S, SLITRK3, ZZZ3, GTF3C3, ZNF510, ZMYM4, ZNF271P, EIF4G3, CNOT7, AHSG,
TNKS, DARS2, ZFYVE9, IQCB1, SOX11, CDR1, ERC2, RBM34, ORC5, NPY5R, PRKDC, TRMT9B, BCL11B, KIFAP3, RHOH, DSC1, NCKAP1L, SLC35E2A, NEUROD6, POLR2B, ZNF532, RNF146, MYOM2, MCPH1, EIF4G2,
ZNF623, POLR3E, LRP1B, CLIC4, NRDC, PTGER3, CLUL1, FAT4, HOXB13, IFT22, ZNF124, ADRB3, MAFB, HOXD11, XPOT, ERCC3, EPHB3, HSF2, YTHDF2, MEIS1, EPHB1, VPS13B, FAF1, MTERF3, CUL1,
SLC17A7, CTPS1, EFNA4, XRCC5, PKP1, HOOK1, PRR4, TFAP2B, CACNA1H, COPZ1, COQ7, ANKRD46, SNRNP40, STARD13, NCAM2, RSBN1, APOH, IFT52, PHLPP2, POLR3F, MACROH2A2, ANP32A, ABHD6, CCT6A, KMO,
DCTN6, HTATSF1, TSN, NKX6-1, GLCE, CHMP7, LOC157562, BCLAF1, RBFOX1, TTC4, CER1, RBBP4, SPAST, INTS8, COL21A1, SOAT2, ABCF2, ZW10, YTHDF3, GSTA4, TAF1, XIAP, GTF3C4, NBPF10, TBC1D31,
SRD5A3, CRYZL1, ZNF12, CCDC25, NELL2, CDC73, PPP2R2A, ZNF32, BRD7, ELP3, LRIG2, CSDE1, NKX2-2, PIP5K1A, PCMTD2, ANGEL2, LEPROTL1, ECHDC1, RPA2, L1TD1, FCGRT, MAP3K2, TGS1, RANBP1, HOXC11,
HAP1, DHX57, SLC1A6, UBE3A, HNRNPM, ENY2, SOX17, ZKSCAN5, CAND1, POP1

Low expression (355):
CALML3, EHD4, SIPA1L3, GDPD5, NOX1, ZC3HAV1, WIPI1, CASP10, PSME2, FRMD4B, XCR1, CYB5R2, PHLDA2, ICAM3, HES2, LOC400655, IL4R, TEK, TP53I3, ERO1A, SP140, FN3KRP, PTPN18, ADH1B, ALOX12,
TRIM14, SLC2A6, S100A2, SUSD6, DHRS1, CRIM1, PSME1, OR7A10, VENTXP1, CCR1, SORBS2, SNCB, EIF4E2, ALPP, GSDMD, CR2, CYP4F2, ELOA2, GUCY1B1, PARP8, TOB1, IL9R, KRT81, PGR, EPB41L4A,
WNT10B, LRRC2, PRSS3, SLC25A42, AREG, SDHAP1, F12, HTR1D, PLAC4, PAEP, CA6, CBLIF, BIRC3, GMPR, FOXF1, MXD1, HOXB8, DOK3, MTNR1B, ITGA9, SPRY4, SAA1, TBX2, LOC57399, HTR7,
HTR7P1, KLK14, KCNH6, SYNPO2L, CD33, TFEB, ISG20, LIN37, NDE1, STK10, LIMK2, DLX6, TMED9, CDK2AP2, HS3ST3A1, APOL2, MYBPC2, PTGDS, TMEM9B, CDKN1A, DNASE2B, NUP62, SLC67A1, DOCK5, RASSF9,
ITPR2, GALC, SDHA, PRICKLE3, LTC4S, HEPH, FBXL15, KCNQ1DN, PTGER2, RCAN2, KLRC3, PSG5, PLEKHM1, CSHL1, MOGS, LRP10, ZBTB32, UBASH3A, SLC8B1, PRKCD, TAPBPL, PRDM9, NCAPH2, ATXN3L, PNPO,
ABCA7, OR12D3, VGLL3, FKBP5, KRT16, REEP5, MCOLN3, KIF1C, DAO, TLR3, NXF2, SHBG, ISOC2, APBA1, DNASE1L1, ARFIP1, RTN2, BMP7, MAP3K14, CCL11, APOBEC3B, ANXA7, KCNC1, WIPF2, IFNB1,
HIVEP2, NHERF1, TRPC6, ADAM8, GPRC5D, KIAA0040, CXCL3, IFI27, IFNA7, GABRG3, ATP6V1A, MAP3K11, GBF1, GPT, EPHX3, ZBED2, RASGRP3, PRPS1L1, REG3A, DHRS7, ZNF324B, DND1, EML3, LEP, GHRH,
TGFBI, CLDN3, IL15, CYP4B1, IFNA8, SIRT3, ADIPOQ, CLTB, OR2J3, CD4, MTARC2, PITX1, PARP12, PTTG3P, DHX8, IRF5, DOCK9, HOXD12, GC, SERPINB1, CD44, FABP1, IL10, NEU2, IRF2,
SLC44A4, HPD, CLC, LUM, CSF3, PBOV1, PDLIM2, PACSIN2, TOMM70, KITLG, DIAPH1, DELE1, CDH9, FGL2, OBP2A, IL12B, TBC1D22A, TINAGL1, FOXG1, NPAS2, RBMY2FP, HMGCS2, EXOC3, ERAP1, HOXA1,
SEMG1, SPG11, ARHGAP1, NTSR1, PRAMEF10, APOL6, NDOR1, MRPL41, H4C1, SSX5, EIF3FP2, GABRP, ILK, MYO1E, KAT2B, WDR41, AKAP3, BMP2K, MICAL2, CCN5, SLC26A1, BHLHE40, SPHK1, CYP26A1, TNNI2,
MXD4, DIRAS2, HTRA1, FCGR2C, MYCBP, SDF2L1, KERA, PTPN21, FGF22, TMED1, STAP1, ASCL1, CD74, MBP, CP, HSPB7, CD68, ARSF, GJB3, SLC22A2, GCNT3, DSG3, MME, CAMK2B, PSORS1C1,
NPPB, KIR2DL1, PDE5A, SNX11, USP12, CSDC2, GARRE1, GFER, BPI, PITPNM3, SOCS1, NFKB1, MYH9, DIO1, LILRB4, IRF9, B4GALT7, GPI, ACTN4, PRG1, KLK11, PIK3CB, RAI1, ITPKA, GOLGB1,
DDB2, TXN2, SMTN, RAB1B, OR5I1, AQP8, CD47, CHST15, LMF2, PLA2G2D, IL21, RCVRN, FOXB1, RNF128, OLFM4, ECI1, MTRR, PPIC, SLC18A3, PKP3, PDLIM1, MRTFA, AMACR, HCRTR1, SERPINB7,
SLC6A5, CNTN6, ZKSCAN7, NPHP1, VSX1, AP4E1, RGR, PHKG1, TOM1L2, NTSR2, BMAL1, TFDP3, ACP5, KCNJ6, GAK, CFL1, PHACTR1, CXCL5, AMOT, CDC42EP3, BDNF, SGSM3, PDZD7, ASTE1, FOXD3,
PRSS1, PVALB, DEFA4, MED25, DKK1
